# N-Glycoloylganglioside GM2

Organism: Homo sapiens
Source: Harmonizome dataset HMDB Metabolites of Enzymes
Set type: metabolite
Association: protein-metabolite associations by manual literature curation
Measurement: association by literature curation

Genes (44):
- CD1B (CD1b molecule)
- B3GALT4 (beta-1,3-galactosyltransferase 4)
- PIGH (phosphatidylinositol glycan anchor biosynthesis class H)
- GLTP (glycolipid transfer protein)
- GLTPD2 (glycolipid transfer protein domain containing 2)
- PLEKHA8P1 (pleckstrin homology domain containing A8 pseudogene 1)
- PIGC (phosphatidylinositol glycan anchor biosynthesis class C)
- B3GNT5 (UDP-GlcNAc:betaGal beta-1,3-N-acetylglucosaminyltransferase 5)
- PIGP (phosphatidylinositol glycan anchor biosynthesis class P)
- GBGT1 (globoside alpha-1,3-N-acetylgalactosaminyltransferase 1 (FORS blood group))
- PLEKHA8 (pleckstrin homology domain containing A8)
- PIGL (phosphatidylinositol glycan anchor biosynthesis class L)
- PIGS (phosphatidylinositol glycan anchor biosynthesis class S)
- PIGU (phosphatidylinositol glycan anchor biosynthesis class U)
- PIGG (phosphatidylinositol glycan anchor biosynthesis class G (EMM blood group))
- PIGK (phosphatidylinositol glycan anchor biosynthesis class K)
- PIGT (phosphatidylinositol glycan anchor biosynthesis class T)
- CD1A (CD1a molecule)
- PIGY (phosphatidylinositol glycan anchor biosynthesis class Y)
- GM2A (ganglioside GM2 activator)
- NPC2 (NPC intracellular cholesterol transporter 2)
- NEU3 (neuraminidase 3)
- B3GALT5 (beta-1,3-galactosyltransferase 5)
- ST3GAL5 (ST3 beta-galactoside alpha-2,3-sialyltransferase 5)
- ST8SIA1 (ST8 alpha-N-acetyl-neuraminide alpha-2,8-sialyltransferase 1)
- CD1D (CD1d molecule)
- PIGA (phosphatidylinositol glycan anchor biosynthesis class A)
- PIGB (phosphatidylinositol glycan anchor biosynthesis class B)
- PIGN (phosphatidylinositol glycan anchor biosynthesis class N)
- B4GALNT1 (beta-1,4-N-acetyl-galactosaminyltransferase 1)
- PIGM (phosphatidylinositol glycan anchor biosynthesis class M)
- LBP (lipopolysaccharide binding protein)
- CD1E (CD1e molecule)
- PIGX (phosphatidylinositol glycan anchor biosynthesis class X)
- PIGO (phosphatidylinositol glycan anchor biosynthesis class O)
- PIGZ (phosphatidylinositol glycan anchor biosynthesis class Z (Gwada blood group))
- PIGF (phosphatidylinositol glycan anchor biosynthesis class F)
- CPTP (ceramide-1-phosphate transfer protein)
- GBA2 (glucosylceramidase beta 2)
- PIGV (phosphatidylinositol glycan anchor biosynthesis class V)
- CD1C (CD1c molecule)
- GPAA1 (glycosylphosphatidylinositol anchor attachment 1)
- PIGQ (phosphatidylinositol glycan anchor biosynthesis class Q)
- PIGW (phosphatidylinositol glycan anchor biosynthesis class W)

Link: http://www.hmdb.ca/metabolites/HMDB00770
